Organism: Homo sapiens
Source: KEA3, STRING.bind library
Content: physical partners from STRING

Interacting proteins (188):
ADRB2 ALK ANKRD27 ANXA2 AP2M1 APBB1IP AREG ARHGEF11 ARHGEF12 ARHGEF7 ARPC1B ATP2A2 ATP2A3 ATP2B2 BECN1 BTC CBL CBLB CBLC CCND1 CD44 CDC37 CDC42 CHL1 CLTCL1
CNTN1 CNTN2 CNTN3 CNTN4 CNTN5 CNTN6 CPNE3 CTNNB1 CXCR1 DCN DDX10 DIAPH1 DNAJA3 DOCK1 DOCK7 EFNB1 EGF EGFR EPHA2 EPS15 EPS15L1 ERBB3 ERBB4 ERBIN EREG
ERRFI1 FASN FCGR1A FGFR1 FGFR2 FGFR3 FGFR4 FLT1 FLT4 FRK FSIP1 FYN GAB1 GAPVD1 GRAP GRAP2 GRAPL GRB2 GRB7 HACE1 HBEGF HGS HSP90AA1 HSP90AB1 HSP90B1
IGF1R IL6 IL6R INSR INSRR IQGAP1 IQSEC1 ITGA6 ITGB4 JAK1 JAK2 JAK3 KDELR2 KDR L1CAM LINGO1 LNX1 LRPPRC LRRC1 LRRC7 LRRK1 LRRK2 MACROH2A1 MATK MCL1
MEMO1 MMP16 MUC1 MUC13 MUC4 NEDD4 NEDD4L NFASC NOTCH3 NRCAM NRG1 NRG2 NRG3 NRG4 NRP1 NUCLEOLIN PDGFB PEAK1 PELP1 PGR PIDD1 PIK3C2A PIK3C2B PIK3CA PIK3R1
PLCG1 PLCG2 PLXNB1 PTEN PTGS2 PTK6 PTPN1 PTPN11 PTPN12 PTPN18 PTPN2 PTPRQ RABGEF1 RAPH1 RET RHOA RHOB RHOC RIPK4 RNASEL RND1 RNF41 ROS1 RPS27A S100A14
SCRIB SEMA4D SH3TC2 SHC1 SHC2 SHC3 SHC4 SOS1 SOS2 SPRY1 SPRY2 SPRY3 SPRY4 SRC SRCIN1 STAT2 STAT3 STAT4 STAT5A STAT5B STAT6 STOM TFF1 TFF2 TFF3
TGFA TOB1 TP53RK TRAP1 TYK2 UBA52 UBB UBC USH2A USP9X WASL YES1 ZFAND4

Kinase: ERBB2 (erb-b2 receptor tyrosine kinase 2)
